Organism: Sus scrofa
Source: Gene Ontology annotations
Aspect: biological process
Evidence codes: IEA electronic annotation

Genes annotated directly (1):
- CARMIL1 (capping protein regulator and myosin 1 linker 1): involved in, IEA

GO term: barbed-end actin filament uncapping
The removal of capping protein from the barbed (or plus) end of actin filaments to free the ends for addition, exchange or removal of further actin subunits.
Identifier: GO:0051638
Synonyms: barbed end actin filament uncapping; barbed end F-actin uncapping; barbed-end F-actin uncapping; plus end actin filament uncapping; plus end F-actin uncapping; plus-end actin filament uncapping
Parent terms: is a actin filament uncapping
